Gene set: nad-dependent histone deacetylase activity (h3-k18 specific)
Species: Homo sapiens
Database: Harmonizome dataset GO Molecular Function Annotations
Description: Catalysis of the reaction: histone H3 N6-acetyl-L-lysine (position 18) + H2O = histone H3 L-lysine (position 18) + acetate. This reaction requires the presence of NAD, and represents the removal of an acetyl group from lysine at position 18 of the histone H3 protein. (Gene Ontology, GO_0097372)
Link: http://amigo.geneontology.org/amigo/term/GO:0097372
Set type: molecular function
Association: gene-molecular function associations from curated gene annotations
Measurement: association by literature curation

Genes (12):
- HDAC1 (histone deacetylase 1)
- HDAC10 (histone deacetylase 10)
- HDAC11 (histone deacetylase 11)
- HDAC2 (histone deacetylase 2)
- HDAC3 (histone deacetylase 3)
- HDAC4 (histone deacetylase 4)
- HDAC5 (histone deacetylase 5)
- HDAC6 (histone deacetylase 6)
- HDAC7 (histone deacetylase 7)
- HDAC8 (histone deacetylase 8)
- HDAC9 (histone deacetylase 9)
- SIRT7 (sirtuin 7)
